Disease: primary ovarian insufficiency 9
Species: Homo sapiens
Database: Alliance of Genome Resources disease annotations
Description: A primary ovarian insufficiency that has material basis in compound heterozygous mutation in the HFM1 gene on chromosome 1p22.
Identifier: DOID:0080866
Synonyms: HFM1-RELATED CONDITION; POF9; premature ovarian failure 9
Parent terms: is a autosomal recessive disease; is a primary ovarian insufficiency
Evidence codes: IAGP association of genotype and phenotype

Associated genes (1):
- HFM1 (helicase for meiosis 1): implicated, IAGP
